Relations of Homo sapiens DRD3 in MSigDB transcription factor motif sets, through Pathway Commons

DRD3 has its expression controlled by CBFA2T2; CBFA2T3; DBP; FOXA1; FOXA2; FOXD3; FOXJ1; FOXJ2; GATA1; GATA3; HNF4A; HOXA9; MAZ; MEF2A; MEIS1; MSX1; POU2F1; REST; STAT5A; TCF3.